# RNA modification (GO:0009451)

Organism: Danio rerio
Source: FishEnrichr library GO Biological Process 2018
Set type: genes annotated to a Gene Ontology biological process

Genes (23):
- aars1 (alanyl-tRNA synthetase 1)
- aars2 (alanyl-tRNA synthetase 2, mitochondrial (putative))
- adat2 (adenosine deaminase tRNA specific 2)
- ftsj1 (FtsJ RNA 2'-O-methyltransferase 1)
- ftsj3 (FtsJ RNA 2'-O-methyltransferase 3)
- mepcea (methylphosphate capping enzyme a)
- mettl1 (methyltransferase 1, tRNA methylguanosine)
- mettl14 (methyltransferase 14, N6-adenosine-methyltransferase non-catalytic subunit)
- mettl3 (methyltransferase like 3)
- mrm2 (mitochondrial rRNA methyltransferase 2)
- nop2 (NOP2 nucleolar protein homolog (yeast))
- nsun2 (NOP2/Sun RNA methyltransferase 2)
- nsun3 (NOP2/Sun RNA methyltransferase 3)
- nsun4 (NOP2/Sun RNA methyltransferase 4)
- nsun5 (NOP2/Sun RNA methyltransferase 5)
- nsun6 (NOP2/Sun RNA methyltransferase 6)
- pus7 (pseudouridine synthase 7)
- pus7l (pseudouridine synthase 7 like)
- si:ch1073-157b13
- thumpd1 (THUMP domain containing 1)
- trit1 (tRNA isopentenyltransferase 1)
- trub1 (TruB pseudouridine (psi) synthase family member 1)
- wdr4 (WD repeat domain 4)
